Gene list: ELF1_HCT116_hg19_2
Species: Homo sapiens
Database: Harmonizome dataset ENCODE Transcription Factor Binding Site Profiles
Set type: transcription factor binding site profile
Association: gene-transcription factor binding site profile associations by binding of transcription factor near transcription start site of gene in cell line
Measurement: transcription factor DNA-binding by ChIP-seq

Genes (2265):
AAAS, AADAT, AAGAB, AAK1, AAMP, AAR2, AARSD1, AATF, ABCB7, ABCB8, ABCC10, ABCD4, ABHD13, ABRAXAS2, ABT1, ACAD10, ACBD5, ACO2, ACOT8, ACOX3, ACTMAP, ACTN3, ACTR2, ACTR3, ACTR6,
ACYP1, ADAM10, ADAT1, ADCK1, ADIPOR2, ADPGK, ADSS2, AFG1L, AGBL3, AGGF1, AGL, AHCYL2, AHSA1, AIDA, AIMP1, AK3, AKAP10, AKAP11, AKAP17A, AKIRIN1, AKIRIN2, ALAD, ALDH16A1, ALG10, ALG10B,
ALG14, ALKBH1, ALKBH8, ALOX12P2, ALPK1, ANAPC13, ANAPC15, ANAPC5, ANGEL2, ANKRD11, ANKRD13A, ANKRD16, ANKRD17, ANKRD42, ANKRD49, ANKS1A, ANO9, ANXA4, AOPEP, AP1G2, AP1M1, AP1M2, AP1S2, AP2B1, AP2M1,
AP2S1, AP3B1, AP3D1, AP3S1, AP3S2, AP4B1, AP4E1, AP4M1, AP5M1, AP5Z1, APBA3, APEX2, APH1A, APMAP, APPL2, APRT, APTX, ARAF, ARB2A, AREL1, ARF4, ARFIP1, ARFRP1, ARHGAP1, ARHGAP12,
ARHGDIA, ARHGEF1, ARHGEF18, ARID3B, ARIH1, ARK2N, ARL16, ARL5B, ARL8B, ARMC1, ARMC5, ARMH3, ARPC1A, ARPC3, ARPC4, ARPC4-TTLL3, ARV1, ASB16-AS1, ASCC2, ASPSCR1, ASTE1, ASXL2, ATAD3A, ATAD5, ATF6,
ATF6B, ATG12, ATG13, ATG16L1, ATG2B, ATG3, ATG4A, ATG4B, ATG4C, ATG5, ATG7, ATOX1, ATP13A1, ATP1A1-AS1, ATP2B4, ATP5MJ, ATP5PB, ATP5PF, ATP6V0D1, ATP6V1D, ATP6V1E1, ATP6V1H, ATP7A, ATR, ATXN7L3B,
AUP1, AURKA, AURKAIP1, AXDND1, AZI2, B3GALT4, B3GALT6, B3GAT3, BACC1, BACE1, BAD, BAG1, BAG5, BAHD1, BANF1, BBIP1, BBS4, BCL10, BCL2L12, BCL2L15, BECN1, BFAR, BIN3, BIRC2, BKGD,
BLOC1S3, BLOC1S4, BLOC1S5, BLOC1S5-TXNDC5, BLTP2, BLZF1, BMS1, BNIP1, BOD1, BOD1L1, BORA, BORCS5, BORCS6, BORCS7, BORCS7-ASMT, BPGM, BRAP, BRCA1, BRCA2, BRI3BP, BRIX1, BRMS1, BROX, BRWD3, BUD31,
BZW1, C11orf52, C11orf71, C18orf32, C19orf25, C19orf44, C19orf53, C1D, C1orf122, C1orf52, C1orf74, C1QBP, C22orf46P, C2CD3, C2orf42, C2orf76, C3orf18, C3orf38, C4orf46, C5orf15, C5orf22, C5orf34, C5orf63, C6orf52, C6orf89,
C8orf44, C8orf44-SGK3, C8orf76, C9orf43, C9orf72, C9orf78, CAAP1, CALR3, CANX, CAP1, CAPN10, CAPN15, CAPZA1, CARF, CARS1, CARS2, CASC2, CASP4, CASP8, CATSPERG, CBLL1, CBR4, CCAR2, CCDC117, CCDC121,
CCDC126, CCDC137, CCDC157, CCDC163, CCDC174, CCDC191, CCDC28A, CCDC50, CCDC51, CCDC61, CCDC71, CCDC77, CCDC85B, CCDC90B, CCDC97, CCNDBP1, CCNH, CCNL2, CCNT1, CCP110, CCT8, CD2BP2, CD46, CDC123, CDC40,
CDC42, CDC45, CDCA5, CDIN1, CDK11A, CDK11B, CDK17, CDK20, CDK6, CDK7, CDK9, CDKAL1, CDKL3, CEBPZ, CENPC, CENPL, CENPP, CENPQ, CEP120, CEP152, CEP162, CEP164, CEP44, CEP55, CEP57,
CEP63, CEP76, CEP89, CES2, CFAP298, CFAP36, CFAP410, CFAP52, CFAP57, CFL1, CGGBP1, CHCHD2, CHCHD5, CHERP, CHM, CHMP1A, CHMP1B, CHMP2A, CHMP4A, CHMP4B, CHMP5, CHMP6, CHURC1, CHURC1-FNTB, CIAO1,
CIAO2A, CIAO2B, CIAO3, CIAPIN1, CIDECP1, CIRSR, CLASP1, CLDN12, CLEC16A, CLHC1, CLINT1, CLN3, CLN5, CLP1, CLPP, CLPTM1, CLPTM1L, CLPX, CLTA, CLTC, CNDP2, CNOT10, CNST, COA4, COA5,
COA6, COA8, COASY, COG2, COG3, COG4, COG7, COMMD10, COMMD4, COMMD6, COPA, COPE, COPG1, COPS2, COPS7A, COPS9, COQ10B, COQ9, CORO1B, COX10, COX14, COX15, COX16, COX17, COX4I1,
COX5B, COX7C, COX8A, CPAP, CPEB4, CPNE1, CPNE8, CPS1, CPSF7, CPT2, CRADD, CRB3, CRCP, CREBRF, CREBZF, CRTC2, CSF2RA, CSNK1A1, CSNK1E, CSNK1G1, CSNK1G3, CSNK2A2, CSTF1, CSTF2, CTDP1,
CTNNBL1, CTTNBP2NL, CTU1, CUL7, CUL9, CUTC, CWC22, CWC25, CWF19L1, CWF19L2, CXCL16, CXCL8, CXXC1, CYB561D1, CYB561D2, CYB5D2, CYB5R4, CYBC1, CYP20A1, CYREN, D2HGDH, DAPK3, DARS2, DAZAP2, DBF4B,
DBI, DBNL, DBR1, DBT, DCAF1, DCAF11, DCAF13, DCAF17, DCAF5, DCAKD, DCLRE1B, DCLRE1C, DCPH1, DCTN6, DCUN1D4, DDA1, DDIT4, DDOST, DDX18, DDX19B, DDX21, DDX23, DDX27, DDX47, DDX49,
DDX51, DDX55, DDX59, DEF6, DENND1B, DEPDC5, DET1, DFFA, DGUOK, DHDDS, DHFR2, DHPS, DHX33, DHX34, DHX37, DHX38, DHX8, DIABLO, DIAPH1, DIDO1, DIS3, DIS3L2, DMAC1, DMTF1, DNAAF10,
DNAAF19, DNAI1, DNAJA3, DNAJB12, DNAJB14, DNAJB6, DNAJB9, DNAJC14, DNAJC2, DNLZ, DNTTIP1, DOCK4, DORIP1, DPH3, DPM1, DPM2, DPP8, DPP9, DPY19L3, DR1, DROSHA, DUSP23, DUSP28, DXO, DYNC1I2,
DYNC2I2, DYNLT2, E2F4, E2F8, EAF1, EAPP, EBNA1BP2, ECHDC2, EDEM2, EDEM3, EEA1, EEF1B2, EFCAB11, EFCAB14, EFCAB7, EFTUD2, EGR3, EHD4, EIF1AD, EIF1B, EIF2A, EIF2B1, EIF2B5, EIF2S1, EIF3D,
EIF3F, EIF3H, EIF3I, EIF3L, EIF4A1, EIF5A2, EIF6, EIPR1, ELAC1, ELAC2, ELMOD2, ELMOD3, ELP3, EMC3, EMC4, EMC6, EMC7, EMC8, EME1, EMG1, ENOX2, ENTREP2, EP300, EPB41L5, EPN1,
ERBB2, ERCC3, ERCC5, ERCC6L2, ERCC6L2-AS1, ERGIC3, ERH, ERI1, ERI2, ERICH1, ERLIN2, ERMARD, ERP44, ERV3-1, ERVK13-1, ETAA1, ETF1, ETFDH, ETV6, EXO1, EXOC1, EXOC2, EXOC3, EXOC3-AS1, EXOC3L1,
EXOC4, EXOC5, EXOC8, EXOSC1, EXOSC3, EXOSC9, EXTL2, FAAP24, FADD, FAF1, FAM111A, FAM114A2, FAM120B, FAM168A, FAM174C, FAM184A, FAM204A, FAM219A, FAM222A, FAM32A, FAM76B, FANCD2, FANCF, FANCM, FASTKD1,
FASTKD4, FASTKD5, FBH1, FBXL12, FBXL4, FBXL8, FBXL9P, FBXO15, FBXO25, FBXO31, FBXO32, FBXO33, FBXO36, FBXO38, FBXO46, FBXO7, FBXO8, FBXW2, FBXW7, FBXW9, FCF1, FDPS, FDX1, FDXR, FERMT1,
FIBP, FICD, FIRRM, FKBP1A, FKBP1A-SDCBP2, FKBP3, FMO4, FNDC8, FNTA, FOXRED1, FPGS, FRG1, FRG1BP, FRK, FRRS1, FSAF1, FSIP1, FTSJ1, FUCA2, FUNDC1, FYRD1, FZR1, G2E3, G6PC3, G6PD,
GABARAP, GABPA, GABPB2, GAK, GALE, GALK2, GALNT12, GALNT7, GANC, GAPVD1, GAR1, GARS1, GATAD1, GATAD2A, GCC1, GCC2, GDAP1, GDAP2, GDE1, GEMIN8, GEMIN8P4, GEN1, GFM1, GGA1, GHDC,
GHITM, GID8, GIT2, GLE1, GLYCTK, GMFB, GMPPA, GMPR2, GNAI3, GNG3, GNL3L, GNPAT, GNPTG, GOLGA3, GOLGA5, GOLGB1, GOLT1B, GON7, GOSR2, GPAA1, GPATCH1, GPATCH2L, GPATCH4, GPATCH8, GPD2,
GPN1, GPR137, GPR155, GPS2, GPX1, GPX8, GRK4, GRWD1, GSK3A, GSPT1, GSTCD, GSTZ1, GTF2A1, GTF2A2, GTF2B, GTF2E1, GTF2H1, GTF2H3, GTF3C2, GTF3C3, GTF3C5, GTPBP10, GTSE1, GTSE1-DT, GUCD1,
GUF1, H1-2, H1-4, H2AC11, H2AC12, H2AC6, H2BC11, H2BC12, H2BC4, H2BC5, HARBI1, HARS1, HARS2, HAUS6, HAUS8, HDAC8, HEATR1, HELB, HEMK1, HERC4, HGS, HIBCH, HIF1A-AS2, HIGD2B, HIKESHI,
HIPK1, HIRIP3, HLA-E, HMBOX1, HMGN4, HMGN5, HMOX2, HNRNPA1L2, HNRNPUL1, HNRNPUL2, HNRNPUL2-BSCL2, HOXA4, HPF1, HPS1, HPS3, HPS5, HPS6, HROB, HSBP1, HSBP1L1, HSD11B1L, HSPA8, HSPD1, HSPE1, HSPE1-MOB4,
HSPH1, HTRA2, IBA57, ID1, ID2, IDH3A, IDH3B, IER2, IER3, IFNB1, IFT140, IFT46, IFT70B, IFT74, IFTAP, IGBP1, IKBKB, IL10RB, IL18, ILK, IMP4, IMPA1, INAFM1, INCENP, ING4,
INIP, INO80B, INO80B-WBP1, INO80C, INO80E, INPP5B, INTS1, INTS12, INTS4, INTS9, INVS, IP6K2, IPO13, IPO8, IPPK, IQCH, IQCK, IQGAP3, IRAK4, IREB2, IRF3, IRF5, ISCU, ISG20L2, ISY1,
ISY1-RAB43, ITCH, ITFG2, ITGB3BP, JDP2, JKAMP, JMJD8, JOSD2, JTB, KAT2B, KBTBD6, KBTBD7, KCTD10, KCTD18, KCTD20, KCTD5, KDF1, KDM5A, KDM5C, KHDC4, KIAA0753, KIAA2013, KICS2, KIF14, KIF18B,
KIF23, KIF27, KIF2A, KIF3B, KIF9, KLHDC4, KLHL18, KLHL2, KLHL20, KLHL28, KLHL9, KMT2D, KNOP1, KNTC1, KRABD5, KRR1, KRT10-AS1, KTI12, KXD1, KYAT1, L3HYPDH, LAMP1, LAMTOR2, LAMTOR3, LAMTOR5,
LANCL1, LARP7, LARS1, LAS1L, LCMT1, LCMT2, LDAH, LDHA, LEMD2, LENG1, LEPR, LEPROT, LEPROTL1, LETM1, LETMD1, LHPP, LIG4, LIN37, LINC00235, LINC00265, LINC00652, LINC01547, LINC01559, LIPH, LLPH,
LMAN2, LMBRD2, LMNB2, LMNTD2, LMX1B, LNX1, LOC100130950, LOC100130987, LOC100131564, LOC100133315, LOC100270804, LOC100287015, LOC100287944, LOC100288842, LOC100289495, LOC100289511, LOC100379224, LOC100505549, LOC100506207, LOC100506844, LOC100507462, LOC100507564, LOC143666, LOC148413, LOC284632,
LOC554206, LOC642236, LOC644961, LOC646626, LOC728175, LOC728323, LOC728613, LOC81691, LOH12CR2, LONP2, LRIF1, LRRC28, LRRC47, LRRC59, LRRC8A, LRRCC1, LRTOMT, LSG1, LSM3, LTAP1, LTN1, LTO1, LUZP6, LYN, LYPLA2,
LYRM2, LYSMD1, LYSMD4, M6PR, MAEA, MAGED1, MAGOH, MAGOHB, MAK16, MALSU1, MAN2B2, MAN2C1, MAP1LC3B, MAP3K11, MAP3K7, MAPDA, MAPK1IP1L, MAPKAP1, MARK2, MARS1, MAU2, MBD2, MCAT, MCL1, MCM3,
MCM3AP, MCM4, MCM5, MCM7, MCM8, MCPH1, MCTS1, MDH1, MDH2, MED1, MED10, MED11, MED15, MED18, MED23, MED28, MED30, MED4, MED6, MED7, MED8, MEIS2, MEN1, METTL13, METTL14,
METTL18, METTL25B, METTL3, METTL6, METTL8, MFAP1, MFAP3, MFN1, MFSD6, MGAT2, MGC72080, MICOS10, MICOS10-NBL1, MICOS13, MICU2, MIEN1, MIF, MIMS1, MINDY3, MIPEP, MIR1281, MIR1539, MIR2861, MIR3143, MIR3175,
MIR3193, MIR320A, MIR3656, MIR3960, MIR4426, MIR4453, MIR4453HG, MIR4519, MIR4716, MIR4727, MIR4781, MIR659, MIS18BP1, MITD1, MKKS, MKNK1, MKRN1, MKRN3, MLEC, MLYCD, MMACHC, MMP15, MMUT, MOB1A, MOCS3,
MON1B, MON2, MORC2, MORC3, MORN1, MOSPD3, MPHOSPH8, MPPE1, MPZL3, MRE11, MRM1, MRM2, MRPL18, MRPL24, MRPL27, MRPL28, MRPL30, MRPL38, MRPL44, MRPL46, MRPL47, MRPL50, MRPL52, MRPL53, MRPL54,
MRPS10, MRPS11, MRPS16, MRPS22, MRPS33, MRRF, MTCH1, MTERF1, MTFR2, MTG2, MTIF2, MTIF3, MTM1, MTMR1, MTMR9, MTPN, MTR, MTRF1, MTRF1L, MTTP, MTX2, MUL1, MVB12A, MYBBP1A, MYBL1,
MYL12B, MYLK4, MYO19, MYO9B, MZT1, N4BP2L2, NAA20, NAA35, NAA38, NABP2, NACC1, NAGLU, NAPG, NARS1, NAT9, NBAS, NBR1, NBR2, NCBP1, NCBP2, NCLN, NCOA2, NCOA3, NCSTN, NDC1,
NDOR1, NDUFA1, NDUFA13, NDUFAF1, NDUFAF7, NDUFAF8, NDUFB5, NDUFS1, NDUFS4, NDUFV2, NEDD8, NEDD8-MDP1, NEK11, NFATC2IP, NFIA, NFKB1, NFKBIB, NFXL1, NGDN, NHLRC3, NHP2, NLK, NME7, NMRAL1, NMT1,
NOA1, NOB1, NOC3L, NOC4L, NOL10, NOL11, NOL12, NOL6, NOL8, NOP10, NOP14, NOP2, NOP53, NPC1, NPRL2, NR1H2, NR2C2AP, NRAS, NRBF2, NSMCE2, NSUN2, NSUN3, NSUN5, NSUN6, NTAN1,
NTAQ1, NUBP1, NUBPL, NUDCD3, NUDT1, NUDT13, NUDT15, NUDT18, NUDT21, NUDT22, NUDT5, NUF2, NUMA1, NUP153, NUP214, NUP35, NUP37, NUP42, NUP50, NXT1, NXT2, OAS3, OBI1, ODAD1, ODAD4,
ODF2, ODR4, OFD1, OGFOD1, OGFOD2, OMA1, OPA1, OPA3, OR7G3, ORC3, OS9, OSBPL7, OTUB1, OTUD5, OXLD1, OXNAD1, PAAF1, PABIR2, PABPC1, PAFAH2, PAK1IP1, PARN, PARP14, PARP3, PARP4,
PARPBP, PARS2, PASK, PAXBP1-AS1, PCBP2, PCDH12, PCED1A, PCM1, PCNP, PCNX3, PCOTH, PDAP1, PDCD6, PDCL3, PDE12, PDF, PDSS1, PES1, PET100, PEX12, PEX16, PEX2, PEX26, PEX6, PFDN5,
PGAM5, PGAP3, PGBD4, PGK1, PGM2, PGS1, PHB2, PHF11, PHF20L1, PHF23, PHF5A, PHF8, PHKA2, PHKG2, PHRF1, PIBF1, PICK1, PIGB, PIGC, PIGG, PIGH, PIGM, PIGO, PIGT, PIGW,
PIH1D1, PIK3C3, PIK3CA, PIP4K2C, PLA2G6, PLAA, PLBD2, PLEKHA1, PLEKHJ1, PLGRKT, PLOD3, PLPP6, PMM1, PMM2, PNISR, PNKD, PNO1, PNPLA4, PNPT1, POC1A, POC5, POFUT3, POLA1, POLDIP2, POLDIP3,
POLE3, POLH, POLQ, POLR2B, POLR2C, POLR2K, POLR2M, POLR3A, POLR3C, POLR3D, POMT2, POP4, PPBPP2, PPCDC, PPCS, PPHLN1, PPID, PPIL2, PPIL4, PPME1, PPP1R12B, PPP1R12C, PPP1R15B, PPP1R21, PPP1R35,
PPP1R7, PPP1R9B, PPP2R1A, PPP2R3C, PPP2R5E, PPP4C, PPP4R3B, PPP6C, PRAF2, PRDM4, PRDX5, PRICKLE3, PRKAB1, PRKAG1, PRKCH, PRKDC, PRMT3, PRMT6, PRMT7, PRORP, PROSER1, PRP4K, PRPF19, PRPF31, PRPF6,
PRR14L, PSMA4, PSMA5, PSMA6, PSMB1, PSMB3, PSMB7, PSMC1, PSMC3, PSMD10, PSMD12, PSMD14, PSMD2, PSMD4, PSMD7, PSMD8, PSME3, PSME3IP1, PSMG3, PTAR1, PTBP1, PTK2B, PTPN1, PTPN11, PTPN2,
PTPN6, PTRH1, PTRH2, PUM3, PURB, PUS1, PUS7L, PWP1, PXT1, PYROXD1, QSOX1, QTRT2, R3HCC1L, RAB11FIP2, RAB18, RAB1A, RAB5A, RAB5C, RAB6A, RABEP2, RABEPK, RABL2A, RABL2B, RABL3, RACGAP1,
RAD1, RAD18, RAD23A, RAD50, RAD51, RAD51C, RAD51D, RAD51L3-RFFL, RALGAPB, RANBP1, RANBP6, RANGAP1, RAPGEF6, RARS2, RASSF7, RB1CC1, RBBP4, RBBP5, RBL1, RBL2, RBM12, RBM18, RBM19, RBM22, RBM3,
RBM34, RBM45, RBM7, RBM8A, RBSN, RCAN1, RCC1, RCHY1, RECQL, RECQL5, RER1, RETSAT, REXO4, RFT1, RFWD3, RGS5, RHBDD2, RIC8B, RIMOC1, RIOK3, RLIG1, RMC1, RMDN1, RMND1, RNASEH1,
RNASEH2B, RNF10, RNF113A, RNF115, RNF121, RNF144B, RNF151, RNF168, RNF181, RNF20, RNF25, RNF38, RNF4, RNF6, RNGTT, RNMT, RNPC3, RNPS1, RNU12, RNU6ATAC, RO60, RPA2, RPE, RPF1, RPGR,
RPIA, RPL11, RPL17, RPL17-C18orf32, RPL18, RPL19, RPL21, RPL21P28, RPL23, RPL23AP7, RPL26, RPL27, RPL27A, RPL29, RPL30, RPL31, RPL32, RPL32P3, RPL34, RPL36A, RPL36A-HNRNPH2, RPL36AL, RPL37, RPL38, RPL41,
RPL6, RPLP2, RPS10, RPS10-NUDT3, RPS11, RPS12, RPS14, RPS15, RPS16, RPS19, RPS19BP1, RPS2, RPS25, RPS26, RPS27, RPS27A, RPS27L, RPS3, RPS3A, RPS4X, RPS6, RPS6KB2, RPS7, RRP8, RRP9,
RRS1, RSBN1, RSPRY1, RSRC1, RSRC2, RSU1, RTCA, RTF2, RTRAF, RTTN, RUNDC1, RUSF1, RUVBL1, SACM1L, SAMD10, SAMD15, SAP30BP, SAP30L, SART1, SART3, SASS6, SBNO2, SCAMP1, SCAMP2, SCAMP3,
SCAND2P, SCARNA16, SCARNA2, SCFD1, SCFD2, SCNM1, SCRIB, SCRN1, SCRN3, SCYL3, SDAD1, SDF4, SDHAF1, SDHAF2, SDHAF3, SDR42E1, SEC11A, SEC14L1, SEC22B, SEC23B, SEC24A, SEC31A, SEC61G, SECISBP2, SEL1L,
SELENOH, SELL, SEM1, SEMA6A, SEPTIN10, SEPTIN7P9, SERP1, SERPINB1, SETD4, SETDB1, SF1, SF3A1, SF3A2, SF3A3, SF3B2, SF3B3, SF3B4, SF3B5, SF3B6, SFT2D1, SFT2D2, SFT2D3, SGO2, SH2B1, SH2D3A,
SH3BGRL, SHKBP1, SHLD1, SHOC2, SHQ1, SIPA1L3, SIRT2, SIRT7, SKIC8, SKP2, SLBP, SLC25A1, SLC25A14, SLC25A16, SLC25A20, SLC25A3, SLC25A32, SLC25A38, SLC25A44, SLC25A46, SLC25A53, SLC30A6, SLC30A7, SLC35A1, SLC35A2,
SLC35A3, SLC35A5, SLC35B3, SLC35B4, SLC35C1, SLC35E1, SLC35F5, SLC38A10, SLC38A12, SLC38A9, SLC39A11, SLC39A9, SLC66A3, SLC67A1-AS, SLC7A6OS, SLC9A8, SLC9A9, SLC9B1, SLIRP, SLU7, SLX4IP, SLX9, SMAP1, SMARCD2, SMC6,
SMCR8, SMG5, SMG8, SMIM12, SMIM15, SMIM26, SMIM7, SMUG1, SNAPC5, SND1, SNF8, SNHG20, SNHG3, SNHG6, SNHG9, SNIP1, SNORA21, SNORA3A, SNORA64, SNORA71D, SNORA78, SNORA7A, SNORD101, SNORD15A, SNORD34,
SNORD35A, SNORD35B, SNORD58A, SNORD58B, SNORD60, SNRNP200, SNRPA, SNRPA1, SNRPB2, SNRPC, SNRPD1, SNRPD3, SNRPE, SNRPG, SNTB2, SNU13, SNX19, SNX3, SOCS4, SOWAHC, SP100, SP110, SP140L, SP3, SPA17,
SPACA5, SPAST, SPATA24, SPATA33, SPATA4, SPG21, SPHK2, SPNS1, SPPL2A, SPR, SPRED2, SPRTN, SPTLC1, SPTLC2, SRA1, SRBD1, SRD5A1, SREK1, SRFBP1, SRPRA, SRRT, SRSF5, SRSF8, SSBP1, SSR2,
SSR3, ST7L, STAM2, STAMBP, STAT2, STAU1, STEEP1, STIL, STK11IP, STK25, STK35, STK36, STK4, STK40, STOML1, STPG2, STRN, STX10, STX16, STX16-NPEPL1, STX8, STXBP2, STXBP5, STYXL1, SUDS3,
SUGP1, SUGT1, SUPT3H, SUPT5H, SYCP2L, SYF2, SYNJ1, SYNRG, SYS1, SYS1-DBNDD2, SYT11, SZRD1, SZT2, TAB3, TADA3, TAF1, TAF10, TAF11, TAF12, TAF1A, TAF1C, TAF1D, TAF2, TAF3, TAF7,
TANGO2, TANGO6, TAOK3, TARS1, TARS2, TASOR, TAX1BP3, TBC1D10A, TBC1D14, TBC1D2, TBC1D25, TBC1D8, TBC1D8B, TBCEL, TBCK, TBL3, TBP, TBPL1, TBX18, TCEANC2, TCN2, TCP1, TDP1, TECPR1, TEPSIN,
TERC, TERF2, TEX14, TEX19, TEX22, TFB2M, TFG, TFIP11, TFPT, TGOLN2, THADA, THAP1, THAP2, THAP4, THAP5, THAP6, THEM4, THG1L, THOC5, TIAL1, TIGD4, TIMM10, TIMM21, TIMM29, TIMMDC1,
TINF2, TM2D1, TM2D3, TM9SF1, TM9SF2, TM9SF4, TMA7, TMBIM4, TMCO1, TMED2, TMED8, TMEM101, TMEM102, TMEM106A, TMEM115, TMEM127, TMEM128, TMEM161B, TMEM167A, TMEM175, TMEM184C, TMEM186, TMEM198B, TMEM203, TMEM208,
TMEM222, TMEM223, TMEM230, TMEM234, TMEM245, TMEM248, TMEM260, TMEM33, TMEM38A, TMEM39A, TMEM41B, TMEM59, TMEM67, TMEM79, TMEM87A, TMEM94, TMEM9B, TMF1, TMUB2, TMX1, TNK1, TNPO3, TOGARAM1, TOMM22, TOMM40,
TOMM5, TOMM7, TOP1MT, TOP3A, TOP3B, TOPBP1, TOPORS, TOR1A, TP53, TP53RK, TPD52L2, TPI1P2, TPK1, TPP2, TPR, TPRKB, TPRN, TPX2, TRADD, TRAF6, TRAF7, TRAPPC10, TRAPPC12, TRAPPC13, TRAPPC14,
TRAPPC2, TRAPPC2B, TRAPPC4, TRAPPC6A, TRAPPC8, TRIM11, TRIM23, TRIM25, TRIM35, TRIM38, TRIM4, TRIM68, TRIP12, TRIP4, TRMO, TRMT1, TRMT10A, TRMT112, TRMT13, TRMT2A, TRMT2B, TRMT44, TRMT6, TRMU, TRNT1,
TRPC4AP, TRPT1, TRUB1, TSG101, TSLIG1, TSNARE1, TSR3, TSSC4, TSSK6, TSTD2, TTC1, TTC13, TTC14, TTC16, TTC23, TTC9C, TTF1, TTF2, TTI2, TTK, TUBGCP3, TUBGCP4, TUG1, TUSC2, TUT7,
TXN2, TXNDC17, TXNL4B, U2AF2, UBA52, UBALD1, UBAP2L, UBE2D1, UBE2L3, UBE3B, UBE4A, UBL5, UBL7, UBOX5, UBP1, UBQLN4, UBR1, UBR2, UBR7, UBXN1, UBXN2B, UBXN4, UBXN6, UBXN8, UCHL5,
UEVLD, UFC1, UFD1, UFL1, UFM1, UGGT1, UGGT2, UGP2, UHRF2, ULK4, UMPS, UNC45A, UNC50, UPF2, UQCR11, UQCRC2, URM1, USE1, USP20, USP3, USP33, USP36, USP42, USP43, USP6NL,
USP8, USPL1, UTP23, UTP25, UTP3, UTS2B, UVRAG, UXT, VAC14, VCPIP1, VCPKMT, VIPAS39, VIRMA, VMA12, VMA22, VMP1, VPS11, VPS13B, VPS16, VPS18, VPS25, VPS26C, VPS33A, VPS33B, VPS39,
VPS41, VPS4B, VPS53, VPS72, VPS8, VRK3, VTA1, VTI1A, WASF1, WASF2, WASHC3, WASHC5, WBP1L, WDFY2, WDHD1, WDPCP, WDR1, WDR11, WDR12, WDR19, WDR24, WDR3, WDR36, WDR4, WDR43,
WDR55, WDR5B, WDR74, WDR75, WDR76, WDR77, WDR83OS, WDR87, WDR89, WFDC3, WIPF2, WNK1, WRAP53, WRAP73, WWOX, WWP2, XAB2, XPC, XPO5, XPO7, XPOT, XRCC2, XRCC4, XRCC5, YBEY,
YDJC, YIPF1, YIPF2, YIPF4, YIPF6, YJU2, YJU2B, YKT6, YRDC, YTHDF2, YWHAB, ZBED11, ZBED8L, ZBTB17, ZBTB24, ZBTB47, ZBTB6, ZC3H10, ZC3H13, ZC3H15, ZC3H3, ZCCHC10, ZCCHC7, ZCRB1, ZDHHC16,
ZDHHC24, ZDHHC5, ZDHHC6, ZFAND2A, ZFAND3, ZFC3H1, ZFP14, ZFP37, ZFP62, ZFPL1, ZFYVE1, ZFYVE27, ZGPAT, ZGRF1, ZKSCAN1, ZKSCAN3, ZKSCAN4, ZKSCAN5, ZMAT2, ZMYND12, ZMYND15, ZNF100, ZNF107, ZNF112, ZNF133,
ZNF148, ZNF155, ZNF160, ZNF169, ZNF174, ZNF175, ZNF180, ZNF181, ZNF182, ZNF189, ZNF195, ZNF197, ZNF202, ZNF211, ZNF221, ZNF222, ZNF224, ZNF225, ZNF226, ZNF227, ZNF230, ZNF234, ZNF235, ZNF24, ZNF251,
ZNF26, ZNF264, ZNF266, ZNF267, ZNF268, ZNF277, ZNF283, ZNF302, ZNF317, ZNF321P, ZNF324, ZNF326, ZNF333, ZNF335, ZNF337, ZNF33A, ZNF33B, ZNF341, ZNF343, ZNF35, ZNF350, ZNF354B, ZNF384, ZNF394, ZNF397,
ZNF408, ZNF410, ZNF416, ZNF417, ZNF419, ZNF430, ZNF431, ZNF449, ZNF45, ZNF451, ZNF460, ZNF468, ZNF473, ZNF480, ZNF485, ZNF490, ZNF500, ZNF512, ZNF513, ZNF518A, ZNF525, ZNF530, ZNF546, ZNF547, ZNF548,
ZNF551, ZNF552, ZNF557, ZNF572, ZNF579, ZNF585A, ZNF587, ZNF594, ZNF599, ZNF600, ZNF611, ZNF613, ZNF619, ZNF622, ZNF629, ZNF646, ZNF655, ZNF668, ZNF669, ZNF670, ZNF670-ZNF695, ZNF675, ZNF678, ZNF680, ZNF684,
ZNF687, ZNF688, ZNF691, ZNF697, ZNF70, ZNF701, ZNF708, ZNF721, ZNF747, ZNF761, ZNF765, ZNF766, ZNF787, ZNF791, ZNF805, ZNF808, ZNF81, ZNF815P, ZNF816, ZNF816-ZNF321P, ZNF837, ZNF845, ZNF92, ZNHIT1, ZNHIT3,
ZNHIT6, ZRANB2, ZSCAN16, ZSCAN20, ZSCAN21, ZSCAN25, ZSCAN29, ZSCAN32, ZSCAN9, ZSWIM3, ZSWIM6, ZSWIM8, ZUP1, ZW10, ZZEF1
